MP:0002657 chondrodystrophy
Mus musculus, Enrichr library MGI Mammalian Phenotype 2017

Set type: genes associated with a phenotype

Genes (14):
- Atf2 (activating transcription factor 2)
- Ccn2 (cellular communication network factor 2)
- Chsy1 (chondroitin sulfate synthase 1)
- Col27a1 (collagen, type XXVII, alpha 1)
- Col2a1 (collagen, type II, alpha 1)
- Creb3l2 (cAMP responsive element binding protein 3-like 2)
- Hhat (hedgehog acyltransferase)
- Hspg2 (perlecan (heparan sulfate proteoglycan 2))
- Ihh (Indian hedgehog)
- Npr2 (natriuretic peptide receptor 2)
- Papss2 (3'-phosphoadenosine 5'-phosphosulfate synthase 2)
- Pkd1 (polycystin 1, transient receptor potential channel interacting)
- Pthlh (parathyroid hormone-like peptide)
- Slc35d1 (solute carrier family 35 (UDP-glucuronic acid/UDP-N-acetylgalactosamine dual transporter), member D1)
